# K48-linked polyubiquitin modification-dependent protein binding

Organism: Schizosaccharomyces pombe
Source: Gene Ontology annotations
Aspect: molecular function
Evidence codes: IBA biological aspect of ancestor; IDA direct assay; IEA electronic annotation

Binding to a protein upon poly-ubiquitination formed by linkages between lysine residues at position 48 in the target protein.

Genes annotated directly (3):
- mud1 (UBA domain protein Mud1): enables, IDA PMID:16138082
- rpn10 (proteasome regulatory particle base subunit RPN10): enables, IDA PMID:20739285; IEA
- SPOM_SPAC17C9.11C (zf-C2H2 type zinc finger protein/UBA domain protein): enables, IBA

Identifier: GO:0036435
Parent terms: is a polyubiquitin modification-dependent protein binding
